Set: NZM42
Species: Homo sapiens
Database: Harmonizome dataset DepMap CRISPR Gene Dependency
Description: Melanoma cell line (Cancer Dependency Map)
Link: https://depmap.org/portal/cell_line/ACH-001986
Set type: cell line
Association: gene-cell line associations by sensitivity of cell line to gene knockdown
Measurement: relative cell proliferation

Genes (649):
CLDN15, IGSF11, S100A13, SFXN4, PSKH1, PRDX5, RNF169, DUSP26, XRRA1, TRPT1, FKBP2, MACROD1, RTL1, CFAP73, SOX6, ZMYM4, CARNS1, KCNAB1, TPBGL, PRKAB2, ITGAE, SLC31A2, RHNO1, CREG1, GSTP1,
PGRMC2, JCAD, TCIRG1, CHAMP1, B3GNT6, CTSK, ALDH3B2, LUC7L, PPIL6, IP6K1, NAV2, P2RX5, VEGFB, SPIN1, NUDT8, MSC, GJA9, IL18BP, GSTO1, MITF, LEPROTL1, GRIN2B, UBE2E1, NUDT22, GPR161,
BAD, HEPACAM2, TBX10, AQP1, TESMIN, RBBP8NL, R3HDM2, AUNIP, RPS6KA4, FBXW4, NRG1, AVEN, WFDC2, RAMP1, CRTC2, TFAP2A, PPP2CB, SP6, TBX2, FAM133A, ACY3, LGALS2, RIPPLY2, BNIP5, MTUS2,
OTUD7B, SSH3, OXLD1, SYT12, HDAC4, LRP6, MSH3, KCNN3, DNAJC4, SCN4B, GBP2, SMIM1, ERICH5, PGM2L1, PGLYRP4, CST9L, LYPD5, CCDC88B, CALML4, CTDSP2, MLLT6, RTKN, POLD4, TRPM1, KRTAP20-2,
CUL7, EFNA4, IQCC, RBM38, AFF4, CGGBP1, LAPTM4B, GAST, FMN1, MALSU1, JAM3, H4C2, SLC22A11, FGF23, CSRNP2, ZBED3, ASPRV1, BTN3A2, MDC1, FAT2, AKAP11, ALKBH4, SLC27A3, RRP1B, RAB25,
ZCCHC7, MFHAS1, GBE1, PLCB3, SPAG4, DHCR24, SLC26A5, LCE2D, ADAMTS4, GPR137, CTSF, CRYBB2, ATG16L2, COX8A, CSKMT, KCNK4, TRAK2, FOXD2, HDLBP, H2AC21, GPR156, TOMM34, H4C5, ZBTB48, IL6R,
MAP4K4, HOXB6, C15orf40, ANKRD39, HNRNPH2, HTRA3, C12orf56, NKX2-3, IL2RB, NRAS, COL4A6, B4GALNT1, SKIC3, SLC15A3, ETAA1, THEM5, H1-4, PTPRG, CCDC71, ANP32E, ETV7, ARHGDIG, OR10Z1, CCL11, NUBPL,
TSGA13, ZNF789, KLHL21, CYP3A5, MICU2, MAPRE2, ZSWIM1, METTL25B, IGSF8, MAP7D1, THAP6, NTNG2, SAAL1, FBXO17, PDF, FEZF2, CDK19, PGAM5, TIGD5, BCDIN3D, ERO1B, TMEM134, CHRNB2, ZMYM3, VSTM2A,
RASA3, ACVR1B, LETMD1, ZNF785, MAP6, IQGAP2, SOX12, MAZ, CD14, PIGQ, APOL3, C2orf66, PAGR1, TRIB2, YIF1A, COL18A1, FERMT3, ABRAXAS1, HOXD4, CYP46A1, C1RL, MAIP1, LTAP1, HTN3, TP53AIP1,
PCOLCE, NHLH1, COQ3, BICRAL, MOG, SOX10, IGHMBP2, ZNF705G, KLF6, H2BC18, MGAT2, SRSF5, B3GAT2, SH3PXD2B, GOPC, CLCN6, ADNP, DFFB, AGO4, IRF4, PPP1R3G, ZNF32, ZBED2, FOSL2, EGR4,
DIS3L, DMAC2L, RNASEH1, KCNS1, OPA3, ENPP7, RBM45, GDPD5, OR5H6, PAX3, CLN6, UBR7, PILRA, POGZ, MTCL2, IER5L, SLC25A44, SLC66A3, SLC29A2, CDKL3, MAP2K2, AKNA, UBE2Q1, PELI3, ACAD9,
HNRNPUL2, ERMN, SFRP1, DUSP4, STIMATE, MAFF, ABRACL, KIF3C, FAM177A1, LORICRIN, KAT6A, PON2, CYP27B1, PVRIG, RIOX2, PRAM1, MFSD2B, CYTH4, RASA4B, CNFN, COX16, HEBP2, HFE, RTN4IP1, ADGRA3,
EEF1AKMT3, FBXO6, FOXRED1, PAQR6, CRTC3, QRICH1, OR8J3, ZNF395, SETD1B, PLXND1, CHST13, DPYSL4, MBLAC2, PIGX, FAM124B, FANCG, PALM, HELQ, ADAM22, SLC25A18, CIP2A, COQ10A, TMOD1, CFAP144, SHH,
ANKMY1, KRTAP4-5, GPR75, CLEC5A, BIRC2, ACOT13, YWHAB, EHMT1, AMPD1, WFIKKN1, MLLT1, CTSW, TNFRSF13C, GRSF1, PLXNA3, THBS3, ELOA, DRG1, MINK1, TRIM39, PCDHAC1, RNASE9, UBTD1, MPND, SPATA31A1,
TRMT11, CCDC185, SERTM1, MOB3C, FANCF, GHDC, CDC42EP2, HOXD13, SLC24A3, GPIHBP1, COX18, PDSS2, OTULIN, EEF1E1, PPP1R14C, TSKS, THUMPD1, SNX32, DEDD, ATP9B, ATP8A1, ARID1A, B4GALNT4, ADNP2, SP1,
FADD, MTDH, MARCHF9, FOXD3, TIMMDC1, COX19, CCNT2, SHE, RAF1, CALCOCO1, MAGEB3, STAC3, TSPAN31, TECRL, FBXO41, TRIM16, TUFT1, SH2D4A, BHLHE41, STK25, LRCH3, GIGYF1, XCL2, GAL, DHH,
CATIP, ECM1, SPNS1, ZMIZ1, CYP11B1, HBQ1, ADCY6, TRIOBP, S100A2, PALB2, GAREM2, BTBD18, S100A1, TMEM127, BORCS7, RAD51B, RBBP7, CRYGC, GLMP, LBHD1, HCCS, MT1M, B3GNT1, DNAAF9, KLK9,
UCHL3, XIAP, SCTR, DDIT3, TESK1, ESPN, SLC39A5, NKX3-2, TRA2A, MBL2, USP24, RAB27B, CMTM4, GDAP1, TMEM200B, BRMS1, PPP2R2A, SCO1, KHDC1, ACP6, ZBTB3, CNIH2, MAPKAPK5, ACER3, FCSK,
NAF1, FRG2C, MAP1LC3A, MED23, PIK3CG, MRPL13, S100A12, NFATC3, MYL4, COA3, KRTAP26-1, STAT5A, KCTD18, DCAF12, LMAN1L, DDI2, GP6, NDUFC1, RXRB, ISL2, PAXIP1, NDUFA1, NDUFB2, SIRAL2, GNAQ,
RASSF1, GFUS, CHKA, DEFB129, KCTD15, DACH2, ZW10, ERAP2, UCP3, ANKRD24, YY1AP1, DSG3, PKN1, DMP1, KIR3DL3, UNC5CL, SMAD2, GJC1, BCKDHB, HOXB5, CNTNAP3B, POU2F1, UBE2L6, NDUFS3, NDUFB11,
INPP5B, TMEM35A, GTF2H5, CSNK1D, CIZ1, ADPRS, OOSP2, GATAD1, EID2, TMEM216, IDH3B, TMEM235, CFAP44, H1-1, POLE4, RIT1, ASF1A, CBX3, POFUT4, UQCC3, SFI1, POLE3, NDUFV2, COX6B2, DCST2,
RIN1, NDUFB5, TIMM8A, BLOC1S3, NDUFAF7, TEKTIP1, SLC38A7, MID1, PGBDF, PSMD9, CS, B4GALT2, SLC5A1, JUND, KMT2B, HOPX, SCG5, SLAMF6, KDM3A, SEC24C, PKLR, LCMT1, FAM114A2, TMEM242, SERTAD2,
PDX1, RNF31, PI4K2A, ZNF385A, PRKAR2A, MARCHF11, TSACC, ELAC1, ALDH3A2, FZD10, CCDC66, MANF, HOXD11, MAEL, MRFAP1, TRIM46, JADE3, LRRC51, PTP4A1, IRF5, RAB5IF, ZFP36L2, VEZF1, FBXO24, GFM2,
CREB3L3, FOXN4, DDO, MRPL40, DPM3, KDELR3, SLC35H1, PCYOX1, TMEM52, HECTD3, UGT1A4, LAGE3, VAMP8, AP3D1, LRRC20, OIT3, NIPAL3, ZEB2, HOGA1, NDUFA5, KLHL26, MFSD8, GADD45GIP1, PYM1, TAF3,
RLF, SP2, CD300LB, LYPD6B, CYB561, SYNGR4, NSUN5, PANX2, OR10R2, LOXL1, ANAPC16, STK36, PCDHGA1, MTERF3, KRTAP21-2, LGSN, KEAP1, ZCCHC13, RFX5, MPV17, PATZ1, LGI4, NRG3, MRI1, ST8SIA6,
DESI1, CBX5, SMARCD1, SCNM1, CEP104, NAA40, HDGF, GBA1, MRPS30, CNBP, TNFAIP3, TSFM, SEMA4A, RNF38, EIF2AK3, NOA1, FNDC8, TMOD4, BOD1, SLFNL1, KCNJ10, C9orf40, SPHK1, ATG2A
